Organism: Homo sapiens
Source: miEAA, GO Annotations indirect mature

microRNAs (32):
- hsa-miR-4262
- hsa-miR-1-3p
- hsa-miR-508-5p
- hsa-miR-181b-5p
- hsa-miR-451a
- hsa-miR-3692-3p
- hsa-miR-181c-5p
- hsa-miR-21-5p
- hsa-miR-4743-5p
- hsa-miR-4498
- hsa-miR-495-3p
- hsa-miR-491-3p
- hsa-miR-181a-5p
- hsa-miR-6890-5p
- hsa-miR-129-5p
- hsa-miR-193b-5p
- hsa-miR-181d-5p
- hsa-miR-6832-5p
- hsa-miR-6855-5p
- hsa-miR-4716-5p
- hsa-miR-762
- hsa-miR-3170
- hsa-miR-4781-3p
- hsa-miR-34b-3p
- hsa-miR-4492
- hsa-miR-140-3p
- hsa-miR-197-3p
- hsa-miR-186-5p
- hsa-miR-5001-5p
- hsa-miR-9-3p
- hsa-miR-223-3p
- hsa-miR-873-5p

microRNA set: regulation of chloride transport (GO:2001225)
